Organism: Homo sapiens
Source: Probes & Drugs

Targets (13):
- PDE4B (phosphodiesterase 4B): biochemical pActivity 4.54
- PDE4D (phosphodiesterase 4D): biochemical pActivity 4.54
- BLM (BLM RecQ like helicase): biochemical pActivity 6.7
- CYP1A2 (cytochrome P450 family 1 subfamily A member 2): biochemical pActivity 5.1
- ADORA1 (adenosine A1 receptor): biochemical pActivity 5.16; cellular pActivity 4.92
- CYP3A4 (cytochrome P450 family 3 subfamily A member 4): biochemical pActivity 4.7
- ADORA2A (adenosine A2a receptor): biochemical pActivity 6.22
- PDE4C (phosphodiesterase 4C): biochemical pActivity 4.54
- HSD17B10 (hydroxysteroid 17-beta dehydrogenase 10): biochemical pActivity 5.1
- PDE4A (phosphodiesterase 4A): biochemical pActivity 4.54
- CHRM1 (cholinergic receptor muscarinic 1): biochemical pActivity 4.7
- ADORA2B (adenosine A2b receptor): biochemical pActivity 5.55; cellular pActivity 5.28
- PMP22 (peripheral myelin protein 22): biochemical pActivity 4.07

Compound: PD015385
